Organism: Homo sapiens
Source: Harmonizome dataset DisGeNET Gene-Disease Associations
Set type: disease
Association: gene-disease associations curated from genetic association studies
Measurement: genetic association by data aggregation from genome-wide association and other genetic association studies

Genes (247):
ACACA, ACAD8, ACOT7, ACTBL2, ACTG1, ACTG2, ADGB, AKR1B10, ANXA1, ANXA2, ANXA6, APOA1, APOE, APOH, ARG1, ARHGEF2, ARMH1, ATF6, BATF3, BBS9, BCHE, BCL10, BMS1, BTNL2, C1D,
C1orf141, CASP1, CASP8, CCDC122, CCDC88B, CCL17, CCL18, CCL3, CCL4, CCR2, CCR5, CD14, CD163, CD1D, CD209, CD274, CD28, CD40, CD40LG, CD68, CD74, CD80, CDH18, CFH, CFP,
CHERP, CIITA, CNBP, COX4I1, CR1, CTLA4, CUBN, CXCL10, CXCL8, CXCR2, CXCR3, CYFIP1, CYP19A1, CYP2E1, DDX39A, DDX39B, DEFB1, DPEP1, EBNA1BP2, EIF2AK3, EMC3, ERBB2, F2R, FCN1, FCN2,
FCN3, FHL5, FILIP1, FLNA, FMNL1, FOXP3, GAL3ST4, GATA3, GEM, GSTM1, HAMP, HIF1A, HLA-A, HLA-B, HLA-C, HLA-DQA1, HLA-DQB1, HLA-DRB1, HLA-DRB4, HMOX1, HP, HSD11B2, HSPA5, HSPD1, HSPE1,
ICAM1, ICAM2, IFNG, IFNGR1, IGF1, IL10, IL10RA, IL10RB, IL12B, IL12RB1, IL12RB2, IL13, IL13RA1, IL15, IL17A, IL17F, IL18, IL18R1, IL1A, IL1B, IL1R1, IL1RN, IL2, IL22, IL23A,
IL23R, IL26, IL2RA, IL32, IL33R, IL37, IL4, IL5RA, IL6, IL9, IRGM, ISG20, KDR, KIR2DL1, KIR2DL2, KIR2DS1, KIR2DS2, KIR2DS3, KIR3DL1, KIR3DL2, LACC1, LANCL1, LDLR, LGALS3, LRP1,
LRRK2, LTA, LTA4H, LTB, MAP3K14, MAPK1, MASP2, MAVS, MBL2, MEFV, MFN2, MICA, MICB, MIF, MNAT1, MPZ, MRC1, NEBL, NFKBIL1, NGF, NGFR, NLRP1, NLRP3, NOD2, NOS1,
NOS2, NR1I2, NT5C3A, NUPR1, OMD, PACRG, PAEP, PARL, PCK1, PINK1, PLIN1, PLIN2, POLG, POTEM, PREP, PRKN, PSMD7, PTPN22, RAB32, RABEPK, RBM45, RIPK2, RMI2, RPSA, S100A1,
S100A6, S100B, SCAF1, SDHD, SELE, SERPINA3, SIGLEC5, SLAMF1, SLC11A1, SLC26A3, SLC2A13, SLC35D1, SLC52A2, SLC7A9, SNX20, SOCS1, SOD2, SOX9, SPAG8, SRA1, STAT3, STING1, TAP1, TBX21, TFAM,
TFRC, TGFB1, TGFBR1, TGFBR2, TIRAP, TLR1, TLR2, TLR4, TNF, TNFSF15, TNFSF8, TOLLIP, TOP2A, TOR1B, TP63, TSC1, TSC2, UBASH3B, VCAM1, VDR, VEGFA, ZNF410

Gene list: Leprosy
A chronic granulomatous infection caused by MYCOBACTERIUM LEPRAE. The granulomatous lesions are manifested in the skin, the mucous membranes, and the peripheral nerves. Two polar or principal types are lepromatous and tuberculoid. (Experimental Factor Ontology, EFO_0001054)
Link: https://www.disgenet.org/browser/0/1/0/C1562585
